Gene set: Cholestasis intrahepatic of pregnancy
Species: Homo sapiens
Database: Enrichr library Rare Diseases GeneRIF ARCHS4 Predictions
Set type: genes associated with a disease
Resource: https://www.ncbi.nlm.nih.gov/gene/about-generif

Genes (200):
A1CF, A2M, AADAC, ABCG8, ACAA1, ACOT12, ACOX2, ACSL1, ACSM2A, ACSM2B, ACSM5, ADH1A, ADH1B, ADH1C, ADH6, AFM, AGXT, AKR1C4, ALB, ALDH2, ALDH4A1, AMBP, ANG, ANGPTL3, ANPEP,
AOX1, APOA5, APOC1, APOC2, APOC3, APOC4-APOC2, APOH, ARG1, ARHGAP31, ARHGEF10L, ASGR2, ASL, BAAT, BCL3, BHMT2, C1QA, C1QC, C1R, C1RL, C1S, C2, C3, C3P1, C4A, C4B,
C4BPA, C5, C6, C8A, C8B, C9, CCL15-CCL14, CD68, CEBPB, CES2, CFB, CFH, CFHR2, CFHR5, CPB2, CREB3L3, CREG1, CTSD, CTSH, CTSZ, CYP27A1, CYP2A6, CYP2C18, CYP2C8, CYP2C9,
CYP2D6, CYP2E1, CYP4A11, CYP4F12, CYP4F2, CYP8B1, DPYS, DRAM1, ENTPD5, EPHX1, F11, F13B, F2, F7, F9, FABP1, FCGRT, FGA, FGB, FGL1, FLVCR2, FTCD, G6PC1, GAA, GBP7,
GJB1, GLYCTK, GNS, GRN, GYS2, H6PD, HAO1, HEXB, HGD, HNF4A, HNMT, HP, HPD, HPN, HPR, HPX, HRG, HSD17B6, ICAM1, IL13RA1, INHBC, ITIH1, ITIH3, ITIH4, KHK,
KNG1, LAMP1, LILRB4, LRP1, MAN2B1, MAT1A, MBL2, MGAT1, MST1, MTND4P20, MVP, NAGLU, NAT2, NINJ1, NR1H3, NR1H4, NR1I2, NUCB1, ORM1, ORM2, OSGIN1, OTC, PAH, PCK1, PCK2,
PFKFB3, PLA2G12B, PLG, PLGLB2, PON1, POR, PROC, PSAP, PXDC1, RP4-608O15.3, RP5-966M1.6, SAA4, SDS, SEC16B, SELENOP, SERPINA1, SERPINA4, SERPINC1, SERPINF2, SERPING1, SLC15A3, SLC22A1, SLC22A7, SLC25A47, SLC28A1,
SLC2A2, SLC38A3, SLCO1B1, SLCO2B1, SPSB1, SQOR, SRC, TAT, TDO2, TF, TMBIM1, TMEM127, TMEM176A, TNIP1, TNS3, TOM1, UGT1A4, UGT2B10, UGT2B4, UGT2B7, UROC1, VNN1, VTN, XXBAC-BPG116M5.17, ZC3H12A
